microRNA set: cell-cell adhesion
Species: Homo sapiens
Database: miEAA, miRPathDB GO Biological process mature

microRNAs (34):
hsa-miR-630, hsa-miR-200a-3p, hsa-miR-124-3p, hsa-miR-6755-3p, hsa-miR-9-5p, hsa-miR-1-3p, hsa-miR-125b-5p, hsa-miR-21-5p, hsa-miR-29b-3p, hsa-miR-142-3p, hsa-miR-135a-5p, hsa-miR-155-5p, hsa-miR-200b-3p, hsa-miR-200c-3p, hsa-miR-429, hsa-miR-29a-3p, hsa-miR-214-3p, hsa-miR-145-5p, hsa-miR-181a-5p, hsa-miR-495-3p, hsa-miR-3162-3p, hsa-miR-187-3p, hsa-miR-199a-5p, hsa-miR-34a-5p, hsa-miR-126-3p,
hsa-miR-146a-5p, hsa-miR-205-5p, hsa-miR-625-3p, hsa-miR-506-3p, hsa-miR-203a-3p, hsa-miR-221-3p, hsa-miR-125a-5p, hsa-let-7g-3p, hsa-miR-1471
